Organism: Rattus norvegicus
Source: Gene Ontology annotations
Aspect: cellular component
Evidence codes: IBA biological aspect of ancestor; IDA direct assay; IEA electronic annotation; ISO sequence orthology; ISS sequence or structural similarity; TAS traceable author statement

Genes annotated directly (45):
- Rps18l1 (ribosomal protein S18-like 1): part of, IDA PMID:925037; IEA; ISO
- Rps29 (ribosomal protein S29): part of, IDA PMID:8441676; IDA PMID:925037; IBA; ISO
- Rps20 (ribosomal protein S20): part of, IDA PMID:925037; IBA; ISO
- Rps7 (ribosomal protein S7): part of, IDA PMID:2328735; IDA PMID:6196023; IDA PMID:947902; IBA; 1 more
- Rps25 (ribosomal protein s25): part of, IDA PMID:3378620; IBA; IEA; ISO
- Rps27a (ribosomal protein S27a): part of, IDA PMID:8910435; ISO
- Rps12l7 (ribosomal protein S12-like 7): part of, IDA PMID:3308890; IDA PMID:925037; IBA; ISO
- Rps11 (ribosomal protein S11): part of, IDA PMID:3838984; IDA PMID:925037; IBA; ISO
- Rps12l1 (ribosomal protein S12 like 1): part of, IDA PMID:3308890; IDA PMID:925037; IBA; ISO
- Rps15a (ribosomal protein S15a): part of, IDA PMID:925037; IBA; IEA; ISO
- Rps12l12 (ribosomal protein S12-like 12): part of, IDA PMID:3308890; IDA PMID:925037; IBA; ISO
- Rps6 (ribosomal protein S6): part of, IDA PMID:3378620; IDA PMID:6196023; IDA PMID:947902; ISO
- Rps9l1 (ribosomal protein S9 like 1): part of, IDA PMID:6196023; IDA PMID:925037; IDA PMID:947902; IBA; 1 more
- Rps4x (ribosomal protein S4, X-linked): part of, IBA; ISO
- Rps12l8 (ribosomal protein S12 like 8): part of, IDA PMID:3308890; IDA PMID:925037; IBA; ISO
- Rps12l2 (ribosomal protein S12-like 2): part of, IDA PMID:3308890; IDA PMID:925037; IBA; ISO
- Rps12 (ribosomal protein S12): part of, IDA PMID:3308890; IDA PMID:925037; IBA; ISO
- Fau (FAU ubiquitin like and ribosomal protein S30 fusion): part of, ISO
- Dhx29 (DExH-box helicase 29): part of, IEA; ISO
- LOC120100003 (40S ribosomal protein S12-like): part of, IDA PMID:3308890; IDA PMID:925037; IBA; ISO
- Rps28 (ribosomal protein S28): part of, TAS PMID:1679328; IDA PMID:947902; IBA; ISO
- Rps3 (ribosomal protein S3): part of, IDA PMID:12876473; IDA PMID:2328735; IDA PMID:947902; IBA; 2 more
- Rps3a (ribosomal protein S3a): part of, IDA PMID:2328735; IDA PMID:6196023; IDA PMID:925037; IEA; 1 more
- Rps17 (ribosomal protein S17): part of, IDA PMID:925037; IBA; ISO
- Rpsa (ribosomal protein SA): part of, IDA PMID:8119397; IDA PMID:925037; IBA; IEA; 1 more
- Rps18 (ribosomal protein S18): part of, IDA PMID:925037; IEA; ISO
- Rps2 (ribosomal protein S2): part of, IDA PMID:2328735; IDA PMID:3378620; IDA PMID:344063; IDA PMID:947902; 2 more
- Rps9 (ribosomal protein S9): part of, IDA PMID:6196023; IDA PMID:925037; IDA PMID:947902; IBA; 2 more
- Rps15 (ribosomal protein S15): part of, TAS PMID:2044758; IDA PMID:3378620; IDA PMID:925037; IBA; 2 more
- Rps8 (ribosomal protein S8): part of, IDA PMID:947902; IBA; IEA; ISO
- Ddx3x (DEAD-box helicase 3, X-linked): part of, ISO
- LOC120097492 (uncharacterized LOC120097492): part of, IDA PMID:6196023; IDA PMID:925037; IDA PMID:947902; IBA; 1 more
- Rps23 (ribosomal protein S23): part of, IDA PMID:294497; IBA; ISO
- Rps10 (ribosomal protein S10): part of, IDA PMID:3378620; IDA PMID:925037; IBA; IEA; 1 more
- Rps13 (ribosomal protein S13): part of, IDA PMID:2328735; IDA PMID:947902; IBA; IEA; 1 more
- Rps16 (ribosomal protein S16): part of, IDA PMID:2328735; IDA PMID:925037; IBA; ISO
- Rps27 (ribosomal protein S27): part of, IDA PMID:8441676; IDA PMID:947902; IBA; ISO
- Rps24 (ribosomal protein S24): part of, IDA PMID:2328735; IBA; ISO
- Rps5 (ribosomal protein S5): part of, IDA PMID:6196023; IDA PMID:925037; IDA PMID:947902; ISS; 2 more
- Rps14 (ribosomal protein S14): part of, IDA PMID:3378620; IDA PMID:925037; IBA; ISO
- Rps19 (ribosomal protein S19): part of, IDA PMID:2328735; IDA PMID:925037; IBA; ISO; 1 more
- Rps21 (ribosomal protein S21): part of, IDA PMID:925037; IBA
- Rps26 (ribosomal protein S26): part of, IDA PMID:6708946; IDA PMID:925037; IBA; IEA; 1 more
- LOC100364427 (ribosomal protein S12-like): part of, IDA PMID:3308890; IDA PMID:925037; IBA; ISO
- Larp4 (La ribonucleoprotein 4): part of, ISO

Genes annotated directly: part of, IBA (51):
Rps20l3, Rps26-ps12, Rbs10l2, LOC100359505, LOC120095010, Rps12l5, Rps15al7, Rps24-ps17, Rps27l, Rps2-ps17, Rps29-ps19, LOC108349436, LOC102550534, Rps19l4, LOC120103001, Rps28-ps4, Rps15al2, Rps26l6, Rps2-ps42, Rps10l2, LOC102553078, LOC102548890, Rps10l6, Rps15al4, LOC120101650,
Rps20l4, Rps23l1, Rps16-ps7, Rps20l1, Rps29-ps21, Rps26-ps13, LOC120093118, Rps24l3, LOC100362366, Rps24l7, Rps16l1, LOC108353425, LOC134478821, ENSRNOG00000070133, Faul1, Rps27l3, Rps26l4, Rps28-ps5, Rps23-ps11, Rps19l3, Rps11l1, Rps12l4, Rps10-ps22, Rps12l10, Rps20l2,
LOC102548369

Genes annotated directly: part of, IBA; IEA (6):
- Rps13l1 (ribosomal protein S13 like 1)
- Rps25-ps11 (ribosomal protein S25, pseudogene 11)
- Rps25l3 (ribosomal protein S25 like 3)
- Rps3l1 (ribosomal protein S3 like 1)
- Rps8-ps17 (ribosomal protein S8, pseudogene 17)
- Rps8l1 (ribosomal protein S8 like 1)

Genes annotated directly: part of, IEA (5):
Rps25l2, Rps18l2, Rps18l5, LOC100365839, Rps18l3

GO term: cytosolic small ribosomal subunit
The small subunit of a ribosome located in the cytosol.
Identifier: GO:0022627
Parent terms: is a small ribosomal subunit; part of cytosolic ribosome
